# unspecified (part 1 of 13)

Organism: Danio rerio
Source: Alliance of Genome Resources curated wild-type expression
Aspect: zebrafish anatomy

Annotation with this anatomy term indicates that a structure was not specified by the author.

Genes expressed here (4282):
- mitd1: (Pharyngula:Prim-5, RNA in situ); (Segmentation:26+ somites, RNA in situ); 32 more
- emx1: (Segmentation:14-19 somites, RNA in situ) PMID:12617801; (Pharyngula:Prim-5, RT-PCR) PMID:12617801; 9 more
- hbaa1 (hemoglobin, alpha adult 1): (Larval:Day 5, RNA in situ); (Hatching:Long-pec, RNA in situ)
- helb: (Segmentation:5-9 somites, RNA in situ); (Gastrula:Bud, RNA in situ); 1 more
- ap1g1: (Gastrula:Shield, RNA in situ); (Pharyngula:Prim-15, RNA in situ); 32 more
- trip4: (Segmentation:26+ somites, RNA in situ); (Segmentation:10-13 somites, RNA in situ); 32 more
- cyp24a1: (Larval:Protruding-mouth, RNA in situ) PMID:16631158; (Larval:Day 4, RNA in situ) PMID:16631158; 1 more
- im:7145375: (Gastrula:Bud, RNA in situ); (Gastrula:75%-epiboly, RNA in situ); 32 more
- dbi: (Segmentation:10-13 somites, RNA in situ); (Cleavage:16-cell, RNA in situ); 32 more
- ufsp2: (Pharyngula:Prim-15, RNA in situ); (Pharyngula:Prim-25, RNA in situ)
- fam13a: (Pharyngula:High-pec, RNA in situ); (Segmentation:5-9 somites, RNA in situ); 5 more
- dusp5: (Segmentation:14-19 somites, RT-PCR) PMID:15937927
- jupa (junction plakoglobin a): (Segmentation:14-19 somites, western) PMID:15494018; (Pharyngula:Prim-5, western) PMID:15494018; 3 more
- im:7145069: (Gastrula:75%-epiboly, RNA in situ); (Gastrula:Bud, RNA in situ); 32 more
- utp15: (Gastrula:Bud, RNA in situ); (Gastrula:Germ-ring, RNA in situ); 32 more
- rpp21: (Cleavage:2-cell, RNA in situ); (Hatching:Pec-fin, RNA in situ); 32 more
- cnppd1: (Zygote:1-cell, RNA in situ); (Pharyngula:Prim-25, RNA in situ); 32 more
- zfyve19: (Segmentation:10-13 somites, RNA in situ); (Gastrula:90%-epiboly, RNA in situ); 32 more
- im:7137579: (Segmentation:5-9 somites, RNA in situ); (Blastula:Dome, RNA in situ); 32 more
- fgf4: (Gastrula:Bud, RNA in situ); (Gastrula:Shield, RNA in situ)
- acp5a: (Pharyngula:High-pec, RNA in situ); (Blastula:Dome, RT-PCR) PMID:17703193; 1 more
- ywhabl (tyrosine 3-monooxygenase/tryptophan 5-monooxygenase activation protein, beta polypeptide like): (Hatching:Pec-fin, RNA in situ); (Gastrula:Germ-ring, RNA in situ); 32 more
- rassf10a: (Gastrula:Bud, RNA in situ); (Gastrula:Germ-ring, RNA in situ); 32 more
- cnot6a: (Blastula:128-cell, RNA in situ); (Blastula:High, RNA in situ); 32 more
- zgc:100846: (Hatching:Long-pec, RNA in situ); (Pharyngula:High-pec, RNA in situ)
- nitr4a: (Adult, cDNA clone) PMID:11381126
- guca1ab.1: (Adult, RT-PCR) PMID:15486694
- rnf25: (Gastrula:Germ-ring, RNA in situ); (Segmentation:26+ somites, RNA in situ); 32 more
- mespba: (Segmentation:1-4 somites, RNA in situ) PMID:11562356; (Segmentation:1-4 somites, RNA in situ) PMID:15226256; 4 more
- sult1st1: (Blastula:30%-epiboly, RNA in situ); (Blastula:High, RNA in situ); 32 more
- chic1: (Gastrula:Shield, RNA in situ); (Blastula:High, RNA in situ); 32 more
- atg5: (Blastula:256-cell, RNA in situ); (Hatching:Pec-fin, RNA in situ); 32 more
- im:7139285: (Segmentation:20-25 somites, RNA in situ); (Cleavage:4-cell, RNA in situ); 32 more
- lhx2b: (Gastrula:Shield, RT-PCR) PMID:16436624; (Cleavage:4-cell, RT-PCR) PMID:16436624
- tyw1: (Pharyngula:Prim-25, RNA in situ); (Blastula:High, RNA in situ); 32 more
- syncripl: (Cleavage:2-cell, RNA in situ); (Pharyngula:Prim-15, RNA in situ); 32 more
- arf5 (ADP-ribosylation factor 5): (Gastrula:Shield, RNA in situ); (Blastula:30%-epiboly, RNA in situ); 3 more
- slc46a1: (Cleavage:32-cell, RNA in situ); (Gastrula:75%-epiboly, RNA in situ); 32 more
- eif5: (Gastrula:50%-epiboly, RNA in situ); (Blastula:Dome, RNA in situ); 32 more
- sb:cb172: (Segmentation:10-13 somites, RNA in situ); (Segmentation:5-9 somites, RNA in situ); 1 more
- siva1: (Blastula:High, RNA in situ); (Zygote:1-cell, RNA in situ); 32 more
- casp3a: (Segmentation:14-19 somites, RNA in situ) PMID:16888647
- adgrl2b.1: (Hatching:Long-pec, RNA in situ); (Segmentation:10-13 somites, RNA in situ); 4 more
- dbh: (Larval:Day 4, RNA in situ) PMID:14534139; (Hatching:Long-pec, RNA in situ) PMID:12885566
- fstl1a: (Gastrula:Bud, RNA in situ); (Cleavage:2-cell, RNA in situ); 4 more
- nusap1: (Gastrula:Bud, RNA in situ); (Gastrula:50%-epiboly, RNA in situ); 4 more
- hmgcrb (3-hydroxy-3-methylglutaryl-CoA reductase b): (Cleavage:4-cell, RNA in situ); (Segmentation:10-13 somites, RNA in situ); 32 more
- hps4: (Blastula:1k-cell, RNA in situ); (Gastrula:Bud, RNA in situ); 32 more
- kif20ba: (Pharyngula:Prim-15, RNA in situ); (Cleavage:8-cell, RNA in situ); 32 more
- dnajc17: (Gastrula:50%-epiboly, RNA in situ); (Cleavage:2-cell, RNA in situ); 32 more
- rarga: (Cleavage:64-cell, RNA in situ) PMID:16455309; (Cleavage:32-cell, RNA in situ) PMID:16455309; 1 more
- im:6894660: (Gastrula:Germ-ring, RNA in situ); (Cleavage:64-cell, RNA in situ); 32 more
- yy1b: (Cleavage:32-cell, RNA in situ); (Segmentation:1-4 somites, RNA in situ); 32 more
- hadhab: (Blastula:30%-epiboly, RNA in situ); (Cleavage:2-cell, RNA in situ); 32 more
- mbtps1: (Pharyngula:High-pec, RNA in situ); (Hatching:Long-pec, RNA in situ); 9 more
- si:dkey-56e3.3: (Gastrula:50%-epiboly, RNA in situ); (Blastula:Dome, RNA in situ); 32 more
- im:6912416: (Blastula:512-cell, RNA in situ); (Blastula:1k-cell, RNA in situ); 32 more
- chmp7 (charged multivesicular body protein 7): (Pharyngula:Prim-15, RNA in situ); (Gastrula:Bud, RNA in situ); 32 more
- seh1l: (Segmentation:1-4 somites, RNA in situ); (Hatching:Long-pec, RNA in situ); 32 more
- mospd1: (Cleavage:2-cell, RNA in situ); (Cleavage:4-cell, RNA in situ); 32 more
- im:7139157: (Gastrula:75%-epiboly, RNA in situ); (Hatching:Long-pec, RNA in situ); 32 more
- xrn2: (Pharyngula:Prim-15, RNA in situ); (Blastula:Dome, RNA in situ); 32 more
- cdc6: (Gastrula:50%-epiboly, RNA in situ); (Gastrula:Germ-ring, RNA in situ); 4 more
- gtf2h2: (Cleavage:64-cell, RNA in situ); (Segmentation:5-9 somites, RNA in situ); 32 more
- fbxl14a: (Cleavage:32-cell, RNA in situ); (Blastula:30%-epiboly, RNA in situ); 37 more
- ythdf3: (Cleavage:8-cell, RNA in situ); (Hatching:Pec-fin, RNA in situ); 32 more
- prpf4bb: (Pharyngula:Prim-15, RNA in situ); (Cleavage:16-cell, RNA in situ); 32 more
- drosha: (Cleavage:8-cell, RNA in situ); (Pharyngula:Prim-5, RNA in situ); 32 more
- vdac2: (Segmentation:14-19 somites, RNA in situ); (Cleavage:8-cell, RNA in situ); 32 more
- im:7141313: (Blastula:30%-epiboly, RNA in situ); (Blastula:256-cell, RNA in situ); 32 more
- taf1: (Pharyngula:Prim-5, RNA in situ); (Cleavage:16-cell, RNA in situ); 32 more
- vps26a: (Cleavage:2-cell, RNA in situ); (Blastula:128-cell, RNA in situ); 32 more
- ccnl1b: (Blastula:128-cell, RNA in situ); (Gastrula:75%-epiboly, RNA in situ); 32 more
- urod: (Larval:Day 5, RNA in situ); (Larval:Protruding-mouth, RNA in situ); 1 more
- snw1: (Gastrula:90%-epiboly, RNA in situ); (Pharyngula:Prim-15, RNA in situ); 32 more
- lrrc40: (Blastula:128-cell, RNA in situ); (Cleavage:16-cell, RNA in situ); 32 more
- polm: (Larval:Day 5, RNA in situ)
- phb2a: (Cleavage:16-cell, RNA in situ); (Pharyngula:Prim-15, RNA in situ); 32 more
- tph1a: (Hatching:Long-pec, RNA in situ) PMID:15281067
- trappc5: (Blastula:512-cell, RNA in situ); (Segmentation:10-13 somites, RNA in situ); 32 more
- rack1: (Segmentation:26+ somites, RNA in situ); (Gastrula:75%-epiboly, RNA in situ); 47 more
- im:6897534: (Hatching:Pec-fin, RNA in situ); (Cleavage:64-cell, RNA in situ); 32 more
- h1m: (Blastula:High, RT-PCR) PMID:12204266; (Gastrula:Shield, RNA in situ) PMID:12204266; 25 more
- fn1a: (Segmentation:14-19 somites, immunohistochemistry) PMID:15809039; (Segmentation:14-19 somites, RNA in situ) PMID:15809039; 10 more
- npy8br: (Hatching:Pec-fin, RT-PCR) PMID:15891072; (Hatching:Long-pec, RT-PCR) PMID:15891072; 6 more
- xxylt1: (Hatching:Pec-fin, RNA in situ); (Segmentation:5-9 somites, RNA in situ); 32 more
- pyroxd2: (Blastula:30%-epiboly, RNA in situ); (Gastrula:90%-epiboly, RNA in situ); 32 more
- nrp1b: (Segmentation:5-9 somites, RNA in situ) PMID:15183303; (Larval:Protruding-mouth, RNA in situ) PMID:15183302; 9 more
- im:7142796: (Segmentation:10-13 somites, RNA in situ); (Segmentation:5-9 somites, RNA in situ); 32 more
- mios: (Blastula:256-cell, RNA in situ); (Blastula:Oblong, RNA in situ); 32 more
- im:7137176: (Hatching:Pec-fin, RNA in situ); (Blastula:Oblong, RNA in situ); 32 more
- ints12: (Blastula:128-cell, RNA in situ); (Gastrula:Germ-ring, RNA in situ); 32 more
- im:7138989: (Cleavage:16-cell, RNA in situ); (Pharyngula:Prim-5, RNA in situ); 32 more
- rpap2 (RNA polymerase II associated protein 2): (Cleavage:16-cell, RNA in situ); (Pharyngula:High-pec, RNA in situ); 32 more
- reep5: (Gastrula:90%-epiboly, RNA in situ); (Gastrula:Bud, RNA in situ); 4 more
- adra2da: (Hatching:Long-pec, RT-PCR) PMID:16000146
- kcnk5b: (Cleavage:16-cell, RNA in situ); (Cleavage:2-cell, RNA in situ); 32 more
- rars2: (Gastrula:Shield, RNA in situ); (Cleavage:64-cell, RNA in situ); 32 more
- fam135a: (Segmentation:10-13 somites, RNA in situ); (Blastula:1k-cell, RNA in situ); 32 more
- nup107: (Pharyngula:Prim-5, RNA in situ); (Blastula:128-cell, RNA in situ); 32 more
- zp3: (Larval:Days 21-29, RT-PCR) PMID:14579378; (Juvenile:Days 30-44, RT-PCR) PMID:14579378; 2 more
- ipo5: (Gastrula:Bud, RNA in situ); (Gastrula:Germ-ring, RNA in situ); 7 more
- hey1: (Segmentation:14-19 somites, RNA in situ) PMID:14593478; (Segmentation:5-9 somites, RNA in situ) PMID:14593478; 3 more
- rab5ab: (Pharyngula:Prim-25, RNA in situ); (Zygote:1-cell, RNA in situ); 32 more
- adgrv1: (Hatching:Long-pec, RNA in situ); (Pharyngula:High-pec, RNA in situ)
- derl1: (Cleavage:2-cell, RNA in situ); (Segmentation:5-9 somites, RNA in situ); 32 more
- nansa: (Pharyngula:Prim-25, RNA in situ); (Hatching:Long-pec, RNA in situ); 2 more
- im:7143333: (Gastrula:50%-epiboly, RNA in situ); (Zygote:1-cell, RNA in situ); 32 more
- ttc21b: (Hatching:Long-pec, RNA in situ); (Pharyngula:Prim-25, RNA in situ); 2 more
- hnrnpk: (Zygote:1-cell, RNA in situ); (Blastula:128-cell, RNA in situ); 32 more
- gjd2b: (Larval:Day 4, RT-PCR) PMID:12949901; (Adult, northern) PMID:12949901; 9 more
- ret (ret proto-oncogene receptor tyrosine kinase): (Pharyngula:Prim-5, RNA in situ) PMID:18713863; (Pharyngula:Prim-5, RNA in situ) PMID:14534139; 1 more
- chrnb3a: (Cleavage:64-cell, RT-PCR) PMID:14643683; (Pharyngula:Prim-25, RT-PCR) PMID:14643683; 11 more
- tra2b: (Cleavage:4-cell, RNA in situ); (Segmentation:5-9 somites, RNA in situ); 32 more
- ddrgk1: (Gastrula:50%-epiboly, RNA in situ); (Blastula:128-cell, RNA in situ); 32 more
- gba3: (Hatching:Pec-fin, RNA in situ); (Pharyngula:Prim-15, RNA in situ); 32 more
- itsn2b: (Pharyngula:Prim-5, RNA in situ); (Zygote:1-cell, RNA in situ); 32 more
- cwc25: (Blastula:256-cell, RNA in situ); (Cleavage:32-cell, RNA in situ); 32 more
- eea1: (Cleavage:4-cell, RNA in situ); (Gastrula:Bud, RNA in situ); 32 more
- gpx1a: (Gastrula:Germ-ring, RNA in situ); (Pharyngula:Prim-5, RNA in situ); 14 more
- poc1a (POC1 centriolar protein A): (Blastula:Dome, RNA in situ); (Hatching:Long-pec, RNA in situ); 32 more
- im:7156715: (Blastula:30%-epiboly, RNA in situ); (Pharyngula:High-pec, RNA in situ); 32 more
- sb:cb502: (Segmentation:26+ somites, RNA in situ); (Segmentation:20-25 somites, RNA in situ); 1 more
- im:7156725: (Cleavage:32-cell, RNA in situ); (Gastrula:Germ-ring, RNA in situ); 32 more
- padi2: (Segmentation:14-19 somites, RNA in situ)
- sb:cb1091 (sb:cb1091): (Pharyngula:High-pec, RNA in situ); (Pharyngula:Prim-15, RNA in situ); 2 more
- wu:fb74g02: (Gastrula:Bud, RNA in situ); (Segmentation:5-9 somites, RNA in situ); 3 more
- bmpr1ba: (Segmentation:10-13 somites, RT-PCR) PMID:11222140; (Segmentation:26+ somites, RT-PCR) PMID:11222140; 38 more
- cox7a2l: (Blastula:Sphere, RNA in situ); (Segmentation:1-4 somites, RNA in situ); 32 more
- cyb5r1: (Hatching:Pec-fin, RNA in situ); (Blastula:256-cell, RNA in situ); 32 more
- tril: (Cleavage:16-cell, RNA in situ); (Blastula:30%-epiboly, RNA in situ); 32 more
- mid1ip1b: (Segmentation:1-4 somites, RNA in situ); (Segmentation:5-9 somites, RNA in situ); 1 more
- eif4g2a: (Cleavage:2-cell, RNA in situ); (Segmentation:1-4 somites, RNA in situ); 32 more
- tfip11: (Cleavage:8-cell, RNA in situ); (Blastula:Dome, RNA in situ); 32 more
- zw10: (Gastrula:75%-epiboly, RNA in situ); (Segmentation:5-9 somites, RNA in situ); 32 more
- apoa2: (Hatching:Long-pec, RNA in situ); (Pharyngula:High-pec, RNA in situ)
- esrra: (Gastrula:Shield, RNA in situ) PMID:15088146; (Pharyngula:Prim-25, RNA in situ) PMID:15088146; 11 more
- txnl1: (Gastrula:Bud, RNA in situ); (Cleavage:16-cell, RNA in situ); 32 more
- pdgfba: (Adult, RNA in situ) PMID:16869712
- ppp5c: (Blastula:30%-epiboly, RNA in situ); (Segmentation:10-13 somites, RNA in situ); 32 more
- slc25a43: (Pharyngula:Prim-25, RNA in situ); (Gastrula:90%-epiboly, RNA in situ); 32 more
- inpp5f: (Blastula:1k-cell, RNA in situ); (Segmentation:5-9 somites, RNA in situ); 32 more
- iftap: (Gastrula:Germ-ring, RNA in situ); (Blastula:128-cell, RNA in situ); 32 more
- tmem170a: (Segmentation:20-25 somites, RNA in situ); (Pharyngula:Prim-15, RNA in situ); 32 more
- dcxr: (Segmentation:5-9 somites, RNA in situ); (Cleavage:2-cell, RNA in situ); 32 more
- psmd12: (Gastrula:50%-epiboly, RNA in situ); (Segmentation:10-13 somites, RNA in situ); 32 more
- rbm4.2: (Segmentation:5-9 somites, RNA in situ); (Segmentation:10-13 somites, RNA in situ); 32 more
- ss18: (Segmentation:5-9 somites, RNA in situ); (Gastrula:Shield, RNA in situ); 32 more
- hmces: (Blastula:1k-cell, RNA in situ); (Segmentation:20-25 somites, RNA in situ); 32 more
- vcp: (Gastrula:90%-epiboly, RNA in situ); (Pharyngula:Prim-25, RNA in situ); 33 more
- im:7155126: (Gastrula:Shield, RNA in situ); (Zygote:1-cell, RNA in situ); 32 more
- im:7138493 (im:7138493): (Cleavage:32-cell, RNA in situ); (Gastrula:90%-epiboly, RNA in situ); 32 more
- supt5h: (Blastula:128-cell, RNA in situ) PMID:11923199; (Pharyngula:Prim-5, RNA in situ) PMID:11923199; 1 more
- egr1: (Pharyngula:High-pec, RNA in situ) PMID:12351200; (Pharyngula:Prim-5, RNA in situ) PMID:12351200; 6 more
- uqcrc2b: (Segmentation:5-9 somites, RNA in situ); (Gastrula:90%-epiboly, RNA in situ); 32 more
- nup160: (Gastrula:Bud, RNA in situ); (Segmentation:14-19 somites, RNA in situ); 32 more
- dpp9: (Gastrula:Shield, RNA in situ); (Blastula:1k-cell, RNA in situ); 32 more
- fibpa: (Segmentation:5-9 somites, RNA in situ); (Blastula:Oblong, RNA in situ); 32 more
- cdc40: (Blastula:256-cell, RNA in situ); (Gastrula:90%-epiboly, RNA in situ); 32 more
- qars1: (Blastula:1k-cell, RNA in situ); (Gastrula:Bud, RNA in situ); 32 more
- im:7145248: (Blastula:128-cell, RNA in situ); (Segmentation:1-4 somites, RNA in situ); 32 more
- col2a1a: (Larval:Protruding-mouth, RNA in situ) PMID:8589433; (Pharyngula:Prim-25, RNA in situ) PMID:15201444; 18 more
- smyhc1: (Segmentation:10-13 somites, immunohistochemistry) PMID:16626681; (Segmentation:26+ somites, immunohistochemistry) PMID:16626681
- caprin1a: (Blastula:Sphere, RNA in situ); (Hatching:Pec-fin, RNA in situ); 32 more
- cobl: (Gastrula:90%-epiboly, RNA in situ); (Segmentation:20-25 somites, RNA in situ); 32 more
- malb: (Cleavage:16-cell, RNA in situ); (Gastrula:Germ-ring, RNA in situ); 32 more
- rbm28: (Blastula:Dome, RNA in situ); (Blastula:128-cell, RNA in situ); 32 more
- snap23.1: (Blastula:Oblong, RNA in situ); (Pharyngula:Prim-25, RNA in situ); 32 more
- ccdc6b: (Blastula:High, RNA in situ); (Cleavage:16-cell, RNA in situ); 32 more
- im:7152399 (im:7152399): (Blastula:30%-epiboly, RNA in situ); (Segmentation:10-13 somites, RNA in situ); 32 more
- arf1: (Cleavage:4-cell, RNA in situ); (Blastula:Sphere, RNA in situ); 32 more
- slc43a2b: (Hatching:Long-pec, RNA in situ); (Pharyngula:Prim-25, RNA in situ); 2 more
- lrpap1: (Segmentation:5-9 somites, RNA in situ); (Segmentation:10-13 somites, RNA in situ); 1 more
- hif1ab: (Zygote:1-cell, RNA in situ); (Segmentation:14-19 somites, RNA in situ); 32 more
- actr1b: (Blastula:High, RNA in situ); (Pharyngula:Prim-15, RNA in situ); 32 more
- larp6b: (Blastula:1k-cell, RNA in situ); (Blastula:30%-epiboly, RNA in situ); 32 more
- arpc4l: (Gastrula:75%-epiboly, RNA in situ); (Cleavage:8-cell, RNA in situ); 32 more
- wu:fb39a06: (Cleavage:4-cell, RNA in situ); (Blastula:30%-epiboly, RNA in situ); 4 more
- im:7140768: (Segmentation:26+ somites, RNA in situ); (Blastula:30%-epiboly, RNA in situ); 32 more
- cd99l2: (Pharyngula:Prim-15, RNA in situ) PMID:12706889; (Pharyngula:Prim-5, RNA in situ) PMID:12706889; 1 more
- cfdp1: (Segmentation:20-25 somites, RNA in situ); (Hatching:Pec-fin, RNA in situ); 32 more
- tm9sf2: (Pharyngula:Prim-5, RNA in situ); (Segmentation:10-13 somites, RNA in situ); 32 more
- uba5: (Hatching:Long-pec, RNA in situ); (Pharyngula:High-pec, RNA in situ)
- tbx5a: (Segmentation:10-13 somites, RNA in situ) PMID:14602685; (Pharyngula:Prim-5, RNA in situ) PMID:12538521; 2 more
- ube2al: (Cleavage:8-cell, RNA in situ); (Hatching:Long-pec, RNA in situ); 32 more
- slbp: (Gastrula:50%-epiboly, RNA in situ); (Gastrula:Bud, RNA in situ); 7 more
- erh: (Segmentation:20-25 somites, RNA in situ); (Gastrula:90%-epiboly, RNA in situ); 32 more
- ppp1cc: (Hatching:Long-pec, RNA in situ); (Pharyngula:Prim-5, RNA in situ); 32 more
- slc25a32b (solute carrier family 25 member 32b): (Cleavage:4-cell, RNA in situ); (Blastula:128-cell, RNA in situ); 32 more
- ndufs8a: (Gastrula:90%-epiboly, RNA in situ); (Pharyngula:Prim-5, RNA in situ); 32 more
- ttll1: (Cleavage:16-cell, RNA in situ); (Zygote:1-cell, RNA in situ); 32 more
- zfr: (Gastrula:90%-epiboly, RNA in situ); (Segmentation:14-19 somites, RNA in situ); 32 more
- sumo3b: (Blastula:128-cell, RNA in situ); (Segmentation:20-25 somites, RNA in situ); 32 more
- thraa: (Larval:Day 5, RNA in situ)
- bbs5: (Segmentation:10-13 somites, RNA in situ); (Segmentation:1-4 somites, RNA in situ); 1 more
- mapk12a: (Segmentation:14-19 somites, RNA in situ)
- pou4f3: (Segmentation:26+ somites, RNA in situ) PMID:15042710; (Adult, RT-PCR) PMID:15042710; 3 more
- tp63: (Segmentation:26+ somites, RT-PCR) PMID:12015968; (Segmentation:1-4 somites, RNA in situ) PMID:12015969; 28 more
- usp42: (Cleavage:32-cell, RNA in situ); (Blastula:256-cell, RNA in situ); 32 more
- vma22 (vacuolar ATPase assembly factor VMA22): (Cleavage:4-cell, RNA in situ); (Blastula:128-cell, RNA in situ); 32 more
- cct6a (chaperonin containing TCP1, subunit 6A (zeta 1)): (Segmentation:14-19 somites, RNA in situ); (Blastula:128-cell, RNA in situ); 32 more
- im:7145063: (Blastula:256-cell, RNA in situ); (Segmentation:5-9 somites, RNA in situ); 32 more
- hand2: (Pharyngula:Prim-15, RNA in situ) PMID:12952905; (Segmentation:5-9 somites, RNA in situ) PMID:15296721; 2 more
- im:7145103: (Blastula:512-cell, RNA in situ); (Blastula:High, RNA in situ); 32 more
- sae1: (Gastrula:Germ-ring, RNA in situ); (Blastula:30%-epiboly, RNA in situ); 32 more
- gh1: (Larval:Day 5, RNA in situ) PMID:14752054; (Larval:Protruding-mouth, RNA in situ) PMID:14752054
- fras1: (Pharyngula:Prim-5, RNA in situ); (Segmentation:10-13 somites, RNA in situ)
- ccdc82: (Zygote:1-cell, RNA in situ); (Segmentation:1-4 somites, RNA in situ); 32 more
- sox10: (Segmentation:1-4 somites, RNA in situ) PMID:14973296; (Segmentation:20-25 somites, RNA in situ) PMID:14697367; 4 more
- hoxb10a: (Segmentation:5-9 somites, RNA in situ); (Segmentation:1-4 somites, RNA in situ); 2 more
- selenop: (Juvenile:Days 30-44, RT-PCR) PMID:24666596; (Adult, RT-PCR) PMID:24666596; 2 more
- fzd8b: (Gastrula:75%-epiboly, RT-PCR) PMID:10727872; (Gastrula:Shield, RT-PCR) PMID:10727872; 1 more
- tgm1l4: (Segmentation:26+ somites, RNA in situ); (Pharyngula:Prim-5, RNA in situ); 1 more
- mix23: (Segmentation:14-19 somites, RNA in situ); (Gastrula:Germ-ring, RNA in situ); 8 more
- psen2: (Gastrula:Shield, western) PMID:12941610; (Segmentation:5-9 somites, western) PMID:12941610
- zgc:113176: (Blastula:Sphere, RNA in situ); (Segmentation:10-13 somites, RNA in situ); 32 more
- slc25a1a: (Cleavage:64-cell, RNA in situ); (Pharyngula:Prim-25, RNA in situ); 32 more
- ssr2 (signal sequence receptor, beta): (Pharyngula:Prim-5, RT-PCR) PMID:11204460; (Segmentation:1-4 somites, RT-PCR) PMID:11204460; 9 more
- cdc37: (Gastrula:Shield, RNA in situ); (Cleavage:16-cell, RNA in situ); 32 more
- pald1a: (Gastrula:Germ-ring, RNA in situ); (Gastrula:75%-epiboly, RNA in situ); 4 more
- apof: (Pharyngula:Prim-25, RNA in situ); (Pharyngula:Prim-15, RNA in situ); 3 more
- mtfr1: (Pharyngula:Prim-5, RNA in situ); (Pharyngula:Prim-15, RNA in situ); 3 more
- prkcbp1l: (Gastrula:75%-epiboly, RNA in situ); (Cleavage:4-cell, RNA in situ); 32 more
- pafah1b1a: (Blastula:Sphere, RNA in situ); (Segmentation:20-25 somites, RNA in situ); 32 more
- postnb: (Gastrula:Bud, RNA in situ)
- atf1: (Blastula:256-cell, RNA in situ); (Pharyngula:Prim-25, RNA in situ); 32 more
- zgc:63972 (zgc:63972): (Segmentation:20-25 somites, RNA in situ); (Blastula:512-cell, RNA in situ); 32 more
- im:7144620: (Cleavage:8-cell, RNA in situ); (Pharyngula:Prim-5, RNA in situ); 32 more
- pou2f1a: (Blastula:30%-epiboly, northern); (Adult, northern); 5 more
- rpl27 (ribosomal protein L27): (Cleavage:32-cell, RNA in situ); (Gastrula:Shield, RNA in situ); 32 more
- cab39l1: (Blastula:High, RNA in situ); (Cleavage:32-cell, RNA in situ); 32 more
- edc3: (Pharyngula:Prim-5, RNA in situ); (Gastrula:Bud, RNA in situ); 32 more
- tpm3: (Gastrula:Germ-ring, RNA in situ); (Gastrula:Bud, RNA in situ); 4 more
- egln3: (Larval:Days 7-13, RNA in situ) PMID:19304954; (Segmentation:14-19 somites, RNA in situ); 1 more
- im:7149921: (Blastula:High, RNA in situ); (Cleavage:64-cell, RNA in situ); 32 more
- slc39a14: (Pharyngula:Prim-15, RNA in situ); (Hatching:Long-pec, RNA in situ); 2 more
- mcm3l: (Cleavage:32-cell, RNA in situ); (Cleavage:16-cell, RNA in situ); 32 more
- ebf3a: (Pharyngula:Prim-15, RNA in situ) PMID:24034702
- maf1a: (Blastula:Oblong, RNA in situ); (Blastula:Dome, RNA in situ); 32 more
- llgl2: (Larval:Day 5, RT-PCR) PMID:15983403
- crybg1a: (Segmentation:14-19 somites, RNA in situ); (Segmentation:10-13 somites, RNA in situ); 32 more
- sb:eu939 (sb:eu939): (Larval:Day 5, RNA in situ)
- mrps10: (Gastrula:Germ-ring, RNA in situ); (Cleavage:64-cell, RNA in situ); 32 more
- vasna: (Pharyngula:Prim-5, RNA in situ)
- im:7154612: (Pharyngula:Prim-25, RNA in situ); (Cleavage:4-cell, RNA in situ); 32 more
- cct5: (Gastrula:Shield, RNA in situ); (Pharyngula:Prim-15, RNA in situ); 32 more
- ephx1: (Gastrula:50%-epiboly, RNA in situ); (Cleavage:2-cell, RNA in situ); 32 more
- kcmf1: (Pharyngula:High-pec, RNA in situ); (Segmentation:20-25 somites, RNA in situ); 32 more
- cenpf: (Hatching:Long-pec, RNA in situ); (Blastula:High, RNA in situ); 32 more
- tep1 (telomerase-associated protein 1): (Gastrula:Germ-ring, RNA in situ); (Cleavage:2-cell, RNA in situ); 32 more
- rbmx: (Zygote:1-cell, RNA in situ); (Segmentation:20-25 somites, RNA in situ); 33 more
- cited4b: (Segmentation:14-19 somites, RNA in situ)
- ube2c: (Hatching:Pec-fin, RNA in situ); (Segmentation:1-4 somites, RNA in situ); 32 more
- im:7136455: (Gastrula:Shield, RNA in situ); (Gastrula:75%-epiboly, RNA in situ); 32 more
- gli3: (Hatching:Pec-fin, RNA in situ); (Cleavage:4-cell, RT-PCR) PMID:15617692; 37 more
- sf3a3: (Blastula:30%-epiboly, RNA in situ); (Hatching:Pec-fin, RNA in situ); 32 more
- im:7149144: (Gastrula:90%-epiboly, RNA in situ); (Blastula:30%-epiboly, RNA in situ); 32 more
- cited2: (Gastrula:90%-epiboly, RNA in situ); (Gastrula:50%-epiboly, RNA in situ); 4 more
- psmb7: (Cleavage:64-cell, RNA in situ); (Gastrula:50%-epiboly, RNA in situ); 32 more
- esr1: (Larval:Protruding-mouth, RNA in situ) PMID:15261834; (Larval:Day 6, RNA in situ) PMID:15261834; 7 more
- im:7141176: (Cleavage:32-cell, RNA in situ); (Pharyngula:Prim-25, RNA in situ); 32 more
- im:7139535: (Pharyngula:Prim-5, RNA in situ); (Blastula:Oblong, RNA in situ); 32 more
- ppp2r5eb: (Blastula:Sphere, RNA in situ); (Gastrula:Germ-ring, RNA in situ); 32 more
- plxna4: (Segmentation:26+ somites, cDNA clone) PMID:15229183; (Segmentation:20-25 somites, RNA in situ) PMID:15229183; 2 more
- itln2: (Blastula:512-cell, RNA in situ); (Blastula:30%-epiboly, RNA in situ); 32 more
- slc15a1b: (Larval:Protruding-mouth, RT-PCR) PMID:12914936; (Larval:Days 7-13, RT-PCR) PMID:12914936; 9 more
- slc8a4a: (Gastrula:75%-epiboly, RT-PCR) PMID:17442698; (Pharyngula:Prim-5, RNA in situ) PMID:17442698; 1 more
- slc17a5: (Pharyngula:Prim-25, RNA in situ); (Pharyngula:Prim-15, RNA in situ); 2 more
- rplp0: (Segmentation:5-9 somites, RNA in situ); (Blastula:1k-cell, RNA in situ); 41 more
- prpf4: (Blastula:30%-epiboly, RNA in situ); (Cleavage:2-cell, RNA in situ); 32 more
- im:7138643: (Cleavage:32-cell, RNA in situ); (Gastrula:Germ-ring, RNA in situ); 32 more
- cib2: (Gastrula:90%-epiboly, RNA in situ); (Gastrula:Bud, RNA in situ); 7 more
- plekhh1: (Segmentation:1-4 somites, RNA in situ); (Gastrula:Germ-ring, RNA in situ); 32 more
- im:7145414: (Cleavage:64-cell, RNA in situ); (Pharyngula:Prim-5, RNA in situ); 32 more
- wdr77: (Pharyngula:High-pec, RNA in situ); (Segmentation:10-13 somites, RNA in situ); 32 more
- ppifb: (Gastrula:75%-epiboly, RNA in situ); (Segmentation:5-9 somites, RNA in situ); 32 more
- zp3b (zona pellucida glycoprotein 3b): (Adult, RT-PCR) PMID:10603086; (Adult, RNA in situ) PMID:10603086
- im:7156572 (im:7156572): (Gastrula:50%-epiboly, RNA in situ); (Segmentation:26+ somites, RNA in situ); 32 more
- sb:cb190: (Segmentation:5-9 somites, RNA in situ); (Segmentation:10-13 somites, RNA in situ); 1 more
- tbca: (Gastrula:Germ-ring, RNA in situ); (Blastula:128-cell, RNA in situ); 32 more
- sp9: (Segmentation:14-19 somites, RNA in situ) PMID:15358670; (Segmentation:5-9 somites, RNA in situ) PMID:15358670; 2 more
- gsx1: (Blastula:512-cell, RNA in situ); (Gastrula:50%-epiboly, RNA in situ); 32 more
- fgf23: (Larval:Protruding-mouth, RNA in situ) PMID:22885518
- nck2b: (Gastrula:Germ-ring, RNA in situ); (Segmentation:5-9 somites, RNA in situ); 32 more
- myh7l: (Hatching:Long-pec, RNA in situ) PMID:19679566
- rps5: (Blastula:128-cell, RNA in situ); (Gastrula:Shield, RNA in situ); 32 more
- vsx1: (Larval:Protruding-mouth, RNA in situ) PMID:15081370; (Hatching:Long-pec, RNA in situ) PMID:15081370
- zgc:63587: (Cleavage:64-cell, RNA in situ); (Blastula:Dome, RNA in situ); 32 more
- cep170ab: (Hatching:Long-pec, RNA in situ); (Blastula:High, RNA in situ); 32 more
- arhgdia: (Pharyngula:High-pec, RNA in situ); (Pharyngula:Prim-15, RNA in situ); 32 more
- pou1f1: (Segmentation:20-25 somites, RNA in situ) PMID:14988429; (Segmentation:20-25 somites, RNA in situ) PMID:15229178; 7 more
- apoa1a: (Larval:Protruding-mouth, RNA in situ) PMID:18358510
- nup210: (Blastula:256-cell, RNA in situ); (Segmentation:5-9 somites, RNA in situ); 32 more
- sox7: (Pharyngula:Prim-25, RNA in situ) PMID:18094332
- gnaia (guanine nucleotide binding protein (G protein), alpha inhibiting activity polypeptide a): (Segmentation:14-19 somites, RNA in situ); (Blastula:128-cell, RNA in situ); 32 more
- casz1: (Larval:Day 5, RNA in situ)
- snrnp70: (Segmentation:20-25 somites, RNA in situ); (Gastrula:50%-epiboly, RNA in situ); 32 more
- psmd11a: (Blastula:Sphere, RNA in situ); (Blastula:1k-cell, RNA in situ); 32 more
- atp13a1 (ATPase 13A1): (Blastula:512-cell, RNA in situ); (Cleavage:2-cell, RNA in situ); 32 more
- apbb1ip: (Blastula:256-cell, RNA in situ); (Cleavage:4-cell, RNA in situ); 32 more
- bmal2: (Adult, northern) PMID:12354100; (Adult, northern) PMID:10760301; 2 more
- kcnh6a: (Larval:Day 4, RNA in situ) PMID:14678746
- prom1a: (Adult, RNA in situ) PMID:20503380
- ube2ka: (Blastula:1k-cell, RNA in situ); (Blastula:Dome, RNA in situ); 32 more
- ftsj3: (Gastrula:Bud, RNA in situ); (Gastrula:90%-epiboly, RNA in situ); 4 more
- coro1ca: (Segmentation:5-9 somites, RNA in situ); (Segmentation:10-13 somites, RNA in situ); 1 more
- im:7136150: (Blastula:Sphere, RNA in situ); (Gastrula:50%-epiboly, RNA in situ); 32 more
- dcun1d2a: (Pharyngula:Prim-5, RNA in situ); (Segmentation:26+ somites, RNA in situ); 1 more
- btbd2a (BTB domain containing 2a): (Adult, mass spec) PMID:18449354
- hif1an (hypoxia inducible factor 1 subunit alpha inhibitor): (Pharyngula:Prim-15, RNA in situ); (Pharyngula:Prim-25, RNA in situ); 2 more
- trnt1: (Hatching:Pec-fin, RNA in situ); (Gastrula:75%-epiboly, RNA in situ); 32 more
- ndufb2: (Blastula:1k-cell, RNA in situ); (Segmentation:5-9 somites, RNA in situ); 32 more
- ttk: (Gastrula:Shield, RNA in situ); (Gastrula:Germ-ring, RNA in situ); 8 more
- sec16b: (Zygote:1-cell, RNA in situ); (Cleavage:2-cell, RNA in situ); 32 more
- itgb1b: (Segmentation:10-13 somites, RNA in situ) PMID:19700618; (Segmentation:14-19 somites, RNA in situ) PMID:15809039
- id:ibd2734: (Pharyngula:Prim-5, RNA in situ)
- arf2b: (Pharyngula:Prim-25, RNA in situ); (Segmentation:26+ somites, RNA in situ); 33 more
- lima1a: (Gastrula:Shield, RNA in situ); (Gastrula:50%-epiboly, RNA in situ); 4 more
- nkx2-3: (Pharyngula:Prim-15, RNA in situ) PMID:14648845
- id:ibd2270: (Segmentation:14-19 somites, RNA in situ); (Segmentation:5-9 somites, RNA in situ)
- dctn3: (Pharyngula:High-pec, RNA in situ); (Blastula:Sphere, RNA in situ); 32 more
- arglu1a: (Segmentation:10-13 somites, RNA in situ); (Pharyngula:Prim-5, RNA in situ); 32 more
- hspd1: (Segmentation:5-9 somites, RNA in situ); (Segmentation:14-19 somites, RNA in situ); 12 more
- eef1e1: (Blastula:Dome, RNA in situ); (Cleavage:8-cell, RNA in situ); 32 more
- im:7160215: (Segmentation:20-25 somites, RNA in situ); (Segmentation:26+ somites, RNA in situ); 1 more
- rars1: (Segmentation:1-4 somites, RNA in situ); (Gastrula:Shield, RNA in situ); 7 more
- cip2a: (Gastrula:Bud, RNA in situ); (Cleavage:2-cell, RNA in situ); 32 more
- puf60a: (Gastrula:Bud, RNA in situ); (Gastrula:Shield, RNA in situ); 3 more
- oip5: (Pharyngula:Prim-5, RNA in situ) PMID:19278998
- dlc: (Segmentation:10-13 somites, RNA in situ) PMID:14550536; (Segmentation:10-13 somites, RNA in situ) PMID:15023930; 10 more
- coq3: (Blastula:512-cell, RNA in situ); (Pharyngula:Prim-25, RNA in situ); 32 more
- tmem134: (Gastrula:75%-epiboly, RNA in situ); (Segmentation:1-4 somites, RNA in situ); 7 more
- serpinb14: (Hatching:Long-pec, RNA in situ); (Cleavage:32-cell, RNA in situ); 32 more
- csde1: (Pharyngula:Prim-15, RNA in situ); (Blastula:Dome, RNA in situ); 32 more
- rap1aa: (Hatching:Long-pec, RNA in situ); (Cleavage:32-cell, RNA in situ); 32 more

Identifier: ZFA:0001093
Parent terms: is a independent continuant; is a zebrafish anatomical entity
